Disease: West syndrome
Species: Homo sapiens
Database: Alliance of Genome Resources disease annotations
Description: An infancy electroclinical syndrome that is characterized by infantile spasms, hypsarrhythmia on electroencephalogram and intellectual disability.
Identifier: DOID:0050562
Synonyms: Cryptogenic Infantile Spasm; cryptogenic infantile spasms; Cryptogenic West Syndrome; Hypsarrhythmia; hypsarrhythmias; Infantile Spasm
Parent terms: is a infancy electroclinical syndrome; is a generalized epilepsy
Child terms with annotated genes: Norrie disease (2); PEHO syndrome (2)
Evidence codes: IAGP association of genotype and phenotype; IEA electronic annotation

Associated genes (5):
- ABAT (4-aminobutyrate aminotransferase): implicated via orthology, IEA based on Abat (Rno)
- STXBP1 (syntaxin binding protein 1): implicated, IAGP PMID:23409955
- MC2R (melanocortin 2 receptor): implicated, IAGP PMID:19024088
- CFL1 (cofilin 1): marker via orthology, IEA based on Cfl1 (Rno)
- GUF1 (GTP binding elongation factor GUF1): implicated via orthology, IEA based on GUF1 (Sce)

Further genes annotated to more specific terms (4):
IGF1 ZNHIT3 NDP FZD4
